# no posterior pharynx

Organism: Caenorhabditis elegans
Source: WormBase phenotype annotations

Embryos fail to generate cells that give rise to the posterior portion of the pharynx. In C. elegans, the MS blastomere- derived pharyngeal cells constitute the posterior portion of the pharynx.

Genes whose perturbation gives this phenotype (3):
- med-1 (GATA-type domain-containing protein): (RNAi) WBPaper00004636
- med-2 (GATA-type domain-containing protein): (RNAi) WBPaper00004636
- pop-1 (Protein pop-1): (allele) WBPaper00002330

Identifier: WBPhenotype:0001648
Parent terms: is a no pharynx; is a posterior pharynx variant
